# Orofacial Pain

Organism: Homo sapiens
Source: DisGeNET, all sources
Class: Sign or Symptom

Score below 0.1, mostly text-mined (40):
TRPV1, TNF, TRPA1, CRK, MAPK14, HCRT, IL1B, MAPK1, TTN, AIMP2, GRAP2, AHSA1, RNF19A, POLDIP2, ASIC1, BDNF, CXCR5, FAAH, XCR1, HCRTR1, JUN, LRP5, MC1R, MT-CO2, MAPK8,
PTGS2, XCL1, TAC1, TACR1, TLR4, NPFF, TNKS, CDK5R2, ATP6V0D1, CXCL13, MGLL, SLC17A6, TRPM8, UBXN11, MTCO2P12

UMLS: C0178782
